# Early-onset immune dysregulation due to DOCK11 complete deficiency

Organism: Homo sapiens
Source: Orphanet rare diseases and associated genes

Associated genes (1):
- DOCK11 (dedicator of cytokinesis 11): disease-causing germline mutation(s) (loss of function), PMID:37342957

Identifier: ORPHA:658951
Parent terms: is a Immune dysregulation with inflammatory bowel disease; is a Rare genetic systemic or rheumatologic disease; is a Immune dysregulation disease with immunodeficiency; is a Rare rheumatologic disease; is a Rare disorder potentially indicated for hematopoietic stem cell transplant
